Organism: Homo sapiens
Source: miEAA, miRPathDB GO Biological process mature

microRNAs (9):
hsa-miR-203a-3p, hsa-miR-152-3p, hsa-miR-125b-5p, hsa-miR-126-3p, hsa-miR-21-5p, hsa-miR-451a, hsa-miR-101-3p, hsa-miR-503-5p, hsa-miR-26a-5p

microRNA set: glycerophospholipid biosynthetic process
